# GOBP_DIACYLGLYCEROL_CATABOLIC_PROCESS

Organism: Homo sapiens
Source: MSigDB 2026.2.Hs, GO biological process

diacylglycerol catabolic process

Members (7):
DAGLB APOA2 PLB1 AADAC DGKD LIPE DAGLA

Exact source: GO:0046340
